GeneRIF Biological Term Annotations
Organism: Homo sapiens
Source: Harmonizome
Statements describing functions of genes distilled from biomedical publications

RSAD2, SLC6A4 (genese)
DCAF17, TIMM8A (deafnessdystonia)
GHRL, PCSK9, TRPV5 (homeostasisreview)
KHK, SLC2A2, SLC2A5 (transportslc2a2)
AKT1, RAF1 (d3triggered)
HAMP, HBB, RPS14, SEC23B (anemias)
ERVK-7, ETF1 (replicationcompetent)
CCR1, PTHLH (protein1alpha)
GAL, HTR7, MYO5B, PROZ (synthesised)
CD40LG, PLA2G7 (ruptureprone)
ADH1B, ATM, FOXE1 (dominants)
PTPN12, PTPN6, PTPRC (domainenriched)
ANG, TGFB1, VEGFA (factorvegf)
NCOR2, PML, RARA (pmlraralphaassociated)
PPP2CA, TIPRL (tip41)
ARHGEF12, PAK4, PRKN, PINK1, PTK2, RAPGEF2 (proteinlinked)
DUS2, HNF4A (bindingdimerization)
ATG5, STAT3, STAT5A (apoptosisspecific)
TCF12, TCF3 (differentiationinhibitory)
CERT1, VAPA (motifadjacent)
PLG, SERPINF2 (siteblocked)
AKT1, CD59 (membranetargeted)
ATM, CDCA8, SLC23A2, TP53 (cellsthe)
HPSE, LACRT, MIR17, SDC1 (offon)
KIT, PDGFRA (differentiations)
EIF4E, HIF1A (tumorsphere)
HBA1, HBA2, HBB, MTHFR (ivsi1)
CD40, CD40LG, RAC1, TRAF2 (factor2rac1p38)
EIF2A, HIF1A, TP53, VEGFA (responseinducing)
ATF5, BAD, BCL2, BIRC3, CDKN1A, HMOX1 (lymphoma2)
